Organism: Macaca mulatta
Source: Gene Ontology annotations
Aspect: molecular function
Evidence codes: IEA electronic annotation

Genes annotated directly (2):
- STX1B (syntaxin 1B): enables, IEA
- YKT6 (YKT6 v-SNARE homolog): enables, IEA

GO term: vesicle docking activity
The binding activity of a protein that directly mediates the stable attachment of a transport vesicle to a target membrane, bringing the two membranes into close apposition.
Identifier: GO:0160321
Parent terms: is a membrane-membrane adaptor activity
